Organism: Rattus norvegicus
Source: Gene Ontology annotations
Aspect: biological process
Evidence codes: IEA electronic annotation; ISO sequence orthology; ISS sequence or structural similarity

Genes annotated directly (5):
- Abcg2 (ATP binding cassette subfamily G member 2): acts upstream of or within, ISO
- Actr2 (actin related protein 2): acts upstream of or within, ISO
- Actr3 (actin related protein 3): acts upstream of or within, ISO
- Golga2 (golgin A2): involved in, ISS; ISO
- Insc (INSC, spindle orientation adaptor protein): involved in, IEA

Further genes annotated to more specific terms (11):
- Arhgef2 (Rho/Rac guanine nucleotide exchange factor 2)
- Dicer1 (dicer 1 ribonuclease III)
- Dock7 (dedicator of cytokinesis 7)
- Etv5 (ETS variant transcription factor 5)
- Fgf13 (fibroblast growth factor 13)
- Ing2 (inhibitor of growth family, member 2)
- Rab10 (RAB10, member RAS oncogene family)
- Rgs14 (regulator of G-protein signaling 14)
- Sox5 (SRY-box transcription factor 5)
- Stra8 (stimulated by retinoic acid 8)
- Tead3 (TEA domain transcription factor 3)

GO term: asymmetric cell division
The asymmetric division of cells to produce two daughter cells with different developmental potentials. It is of fundamental significance for the generation of cell diversity.
Identifier: GO:0008356
Synonyms: asymmetrical cell division
Parent terms: is a cell division
Child terms with annotated genes: zygote asymmetric cell division (2); asymmetric neuroblast division (6); asymmetric stem cell division (3)
